Organism: Homo sapiens
Source: Human Phenotype Ontology gene annotations

Genes with this phenotype in their diseases (16):
- TET2 (tet methylcytosine dioxygenase 2): Systemic mastocytosis with associated hematologic neoplasm (ORPHA:98849, very rare)
- RNASEH2A (ribonuclease H2 subunit A): Aicardi-Goutières syndrome (ORPHA:51, very rare)
- RNASEH2C (ribonuclease H2 subunit C): Aicardi-Goutières syndrome (ORPHA:51, very rare)
- SAMHD1 (SAM and HD domain containing deoxynucleoside triphosphate triphosphohydrolase 1): Aicardi-Goutières syndrome (ORPHA:51, very rare)
- TREX1 (three prime repair exonuclease 1): Aicardi-Goutières syndrome (ORPHA:51, very rare)
- PTPN6 (protein tyrosine phosphatase non-receptor type 6): Sweet syndrome (ORPHA:3243, very rare)
- LSM11 (LSM11, U7 small nuclear RNA associated): Aicardi-Goutières syndrome (ORPHA:51, very rare)
- PIK3R1 (phosphoinositide-3-kinase regulatory subunit 1): immunodeficiency 36 with lymphoproliferation (OMIM:616005, very rare)
- IFIH1 (interferon induced with helicase C domain 1): Aicardi-Goutières syndrome (ORPHA:51, very rare)
- RNU7-1 (RNA, U7 small nuclear 1): Aicardi-Goutières syndrome (ORPHA:51, very rare)
- ADAR (adenosine deaminase RNA specific): Aicardi-Goutières syndrome (ORPHA:51, very rare)
- RNASEH2B (ribonuclease H2 subunit B): Aicardi-Goutières syndrome (ORPHA:51, very rare)
- KIT (KIT proto-oncogene, receptor tyrosine kinase): Systemic mastocytosis with associated hematologic neoplasm (ORPHA:98849, very rare)
- SRSF2 (serine and arginine rich splicing factor 2): Systemic mastocytosis with associated hematologic neoplasm (ORPHA:98849, very rare)
- ASXL1 (ASXL transcriptional regulator 1): Systemic mastocytosis with associated hematologic neoplasm (ORPHA:98849, very rare)
- MEFV (MEFV innate immunity regulator, pyrin): Sweet syndrome (ORPHA:3243, very rare)

Phenotype: Chronic lymphatic leukemia
A chronic lymphocytic/lymphatic/lymphoblastic leukemia (CLL) is a neoplastic disease characterized by proliferation and accumulation (blood, marrow and lymphoid organs) of morphologically mature but immunologically dysfunctional lymphocytes. A CLL is always a B-cell lymphocytic leukemia as there are no reports of cases of T-cell lymphocytic leukemias.
Identifier: HP:0005550
Synonyms: Chronic lymphatic leukaemia; Chronic lymphocytic leukaemia; Chronic lymphocytic leukemia
Parent terms: is a Chronic leukemia
